# transcription factor AP-1 complex

Organism: Macaca mulatta
Source: Gene Ontology annotations
Aspect: cellular component
Evidence codes: IEA electronic annotation

A heterodimeric transcription factor complex composed of proteins from the c-Fos, c-Jun, activating transcription factor (ATF) or JDP families. The subunits contain a basic leucine zipper (bZIP) domain that is essential for dimerization and DNA binding. Jun-Fos heterodimers bind preferentially to a heptamer consensus sequence (TPA responsive element (TRE)), whereas Jun-ATF dimers bind the cyclic AMP responsive element (CRE) to regulate transcription of target genes.

Genes annotated directly: part of, IEA (6):
JUNB, FOS, NFATC2, JUND, FOSL2, JUN

Identifier: GO:0035976
Synonyms: Activating protein 1 complex; AP-1 complex; AP1 complex; transcription factor AP1 complex
Parent terms: is a RNA polymerase II transcription regulator complex
